PMC2790076__F5
Homo sapiens, Harmonizome dataset PFOCR Pathway Figure Associations 2024

Comparative Analysis of Gene Expression Patterns and Cell Phenotypes between Cervical and Peripheral Blood Mononuclear Cells (Pathway Figure Optical Character Recognition, )

Study: PMC2790076
Link: https://pfocr.wikipathways.org/figures/PMC2790076__F5.html
Set type: pathway
Association: protein-pathway associations extracted from figures in published literature
Measurement: association by literature curation

Genes (36):
CD14, CD80, CD86, CHUK, CXCL10, CXCL9, FOS, IFNAR1, IKBKG, IL18, IRAK1, IRF3, IRF5, LIPB, MAP2, MAPK1, MYD88, NFKB2, NFKBIA, PIK3CA, PIK3R5, RAC1, SPP1, TAB1, TAB2,
TIRAP, TLR1, TLR2, TLR4, TLR5, TLR7, TLR8, TLR9, TNF, TRAF3, TRAF6
